# RIV

Organism: Caenorhabditis elegans
Source: WormBase anatomy annotations
Further genes annotated only to more specific terms: 474

Neuron class of two interneurons/motoneurons with cell bodies situated sub-dorsally in the lateral ganglion.

Genes expressed here: enriched, WBPaper00061651 (74):
- hil-2 (Histone H1.2)
- C50C3.5 (putative calcium-binding protein C50C3.5)
- nra-1 (Nicotinic receptor-associated protein 1)
- nssp-44 (Neuropeptide-Like Protein)
- nssp-64 (neuronal small secreted protein)
- F46A8.13 (ncRNA)
- rskn-1 (Putative ribosomal protein S6 kinase alpha-1;Ribosomal protein S6 kinase)
- Y55B1BR.6 (Ovule protein)
- nlp-52 (Neuropeptide-Like Protein)
- F44E5.5 (Heat shock protein 70)
- tent-5 (polynucleotide adenylyltransferase)
- flp-22 (SPSAKWMRF-amide 3)
- F36D4.4 (G-protein coupled receptors family 1 profile domain-containing protein)
- zig-5 (Zwei Ig domain protein zig-5)
- R12G8.1 (Phorbol-ester/DAG-type domain-containing protein)
- nlp-10 (Neuropeptide-Like Protein)
- dhs-19 (DeHydrogenases, Short chain)
- nlp-15 (Neuropeptide-Like Protein)
- K08C7.6 (GLPGLI family protein)
- egl-3 (Neuroendocrine convertase 2)
- hsp-16.2 (Heat shock protein hsp-16.2;SHSP domain-containing protein)
- Y41E3.6 (DUF4440 domain-containing protein)
- snt-4 (C2 domain-containing protein)
- ida-1 (Receptor-type tyrosine-protein phosphatase-like ida-1)
- Y41C4A.17 (ncRNA)
- istr-1 (IST1 homolog)
- pdf-1 (Pigment dispersing factor homolog pdf-1)
- mcp-1 (GDP-D-glucose phosphorylase 1)
- nlp-41 (Neuropeptide-Like Protein)
- zig-8 (Zwei Ig domain protein zig-8)
- F17C11.4 (OB domain-containing protein)
- nlp-53 (Neuropeptide-Like Protein)
- gbb-2 (Gamma-aminobutyric acid type B receptor subunit 2)
- flp-9 (KPSFVRF-amide 2)
- cho-1 (High-affinity choline transporter 1)
- C08G9.1 (Activin_recp domain-containing protein)
- K02F2.5 (Conserved secreted protein)
- C34F6.10 (Fibronectin type-III domain-containing protein)
- ceh-9 (Homeobox protein ceh-9)
- C23H3.9 (Lactamase_B domain-containing protein;MBL fold metallo-hydrolase;Metallo-beta-lactamase domain-containing protein)
- ZK54.3 (MFS transporter)
- ast-1 (Transcription factor ast-1)
- ZC443.4 (DUF659 domain-containing protein)
- odr-2 (Homolog of Odr-2 (Two);Protein quiver;Protein sleepless)
- hsp-110 (Heat shock protein 110)
- nssp-79 (DUF5354 domain-containing protein)
- nssp-52 (Neuropeptide-Like Protein)
- W05E10.5 (GATA zinc finger domain-containing protein 14-like)
- F44E5.4 (Heat shock protein 70)
- unc-6 (Netrin unc-6)
- Y43F8B.2 (GSKIP domain-containing protein)
- his-37 (Histone H4)
- ric-4 (Synaptosomal-associated protein)
- acs-1 (Medium-chain acyl-CoA ligase ACSF2, mitochondrial)
- nlp-50 (Neuropeptide-Like Protein)
- hsp-4 (Endoplasmic reticulum chaperone BiP homolog;Heat shock 70 kDa protein D)
- his-41 (putative histone H2B 3)
- flp-5 (GAKFIRF-amide)
- cab-1 (Protein cab-1)
- unc-108 (Ras-related protein Rab-2)
- sri-5 (Serpentine Receptor, class H;Serpentine Receptor, class T)
- xbp-1 (X-box-binding protein 1)
- tsp-7 (Tetraspanin)
- gar-2 (G-protein coupled receptors family 1 profile domain-containing protein;Muscarinic acetylcholine receptor gar-2)
- sbt-1 (Neuroendocrine protein 7B2)
- C30E1.9 (ncRNA)
- casy-1 (Calsyntenin C-terminal domain-containing protein;Secreted calsyntenin-1)
- lgc-14 (Neurotransmitter-gated ion-channel ligand-binding domain-containing protein)
- nlp-64 (Neuropeptide-Like Protein)
- hsp-16.41 (Heat shock protein Hsp-16.41)
- unc-42 (Homeobox protein unc-42)
- ugt-27 (UDP-glucuronosyltransferase)
- egl-21 (Carboxypeptidase E)
- C15C8.5 (DUF7622 domain-containing protein)

Identifier: WBbt:0006839
Parent terms: is a interneuron; is a nerve ring neuron; is a head motor neuron
Child terms with annotated genes: RIVR (341); RIVL (494)
